Organism: Homo sapiens
Source: miEAA, miRPathDB GO Biological process mature

microRNAs (1):
hsa-miR-5681a

microRNA set: extracellular vesicle biogenesis
